# negative regulation of vascular associated smooth muscle cell proliferation

Organism: Gallus gallus
Source: Gene Ontology annotations
Aspect: biological process
Evidence codes: IEA electronic annotation

Any process that stops, prevents or reduces the frequency, rate or extent of vascular smooth muscle cell proliferation.

Genes annotated directly: involved in, IEA (9):
- CDKN1B (cyclin dependent kinase inhibitor 1B)
- TGFB3 (transforming growth factor beta 3)
- IL10 (interleukin 10)
- ADIPOQ (adiponectin, C1Q and collagen domain containing)
- PTEN (phosphatase and tensin homolog)
- SOD2 (superoxide dismutase 2, mitochondrial)
- PDCD4 (programmed cell death 4)
- GPER1 (G protein-coupled estrogen receptor 1)
- MEF2C (myocyte enhancer factor 2C)

Identifier: GO:1904706
Synonyms: down regulation of vascular smooth muscle cell proliferation; down regulation of VSMC proliferation; down-regulation of vascular smooth muscle cell proliferation; down-regulation of VSMC proliferation; downregulation of vascular smooth muscle cell proliferation; downregulation of VSMC proliferation
Parent terms: is a negative regulation of smooth muscle cell proliferation; is a regulation of vascular associated smooth muscle cell proliferation
Regulates: negatively regulates vascular associated smooth muscle cell proliferation
